punctate palmoplantar keratoderma
Homo sapiens, Rat Genome Database disease ontology annotations

A palmoplantar keratosis characterized by keratoses with a raindrop pattern on the palmoplantar surface, skin lesions which may involve the whole of the palmoplantar surface, or may be more restricted in their distribution.

Identifier: DOID:0060361
Synonyms: punctate palmoplantar hyperkeratosis
Parent terms: is a palmoplantar keratosis
Child terms with annotated genes: punctate palmoplantar keratoderma type I (1)
Evidence codes: IAGP association of genotype and phenotype

Genes annotated directly (1):
- AAGAB (alpha and gamma adaptin binding protein): IAGP from ClinVar PMID:23448244
